PPIAL4G (Homo sapiens): relations recorded in curated interaction databases

PPIAL4G interacts with ACTB (IntAct/BioGRID) [PMID 28514442, 33961781]; ACTBL2 (IntAct/BioGRID) [PMID 28514442, 33961781]; ARF5 (BioGRID) [PMID 33961781]; CACNG2 (IntAct/BioGRID) [PMID 28514442]; DCHS1 (IntAct/BioGRID) [PMID 28514442, 33961781]; EEF1A2 (IntAct/BioGRID) [PMID 28514442, 33961781]; EFHD1 (IntAct/BioGRID) [PMID 28514442, 33961781]; EHD2 (BioGRID) [PMID 33961781]; FAT3 (IntAct/BioGRID) [PMID 28514442, 33961781]; FAT4 (IntAct/BioGRID) [PMID 28514442, 33961781]; INTS14 (IntAct/BioGRID) [PMID 28514442, 33961781]; LYN (BioGRID) [PMID 33961781]; MKS1 (IntAct/BioGRID) [PMID 28514442, 33961781]; PCDH20 (IntAct/BioGRID) [PMID 28514442, 33961781]; PCDHGA11 (IntAct/BioGRID) [PMID 28514442]; PKN2 (IntAct/BioGRID) [PMID 28514442, 33961781]; PPIA (BioGRID) [PMID 33961781]; PPIAL4A (IntAct) [PMID 28514442]; PPIAL4C (BioGRID) [PMID 28514442]; PPIAL4D (IntAct) [PMID 28514442]; PPIAL4E (BioGRID) [PMID 28514442]; PRPS1L1 (BioGRID) [PMID 33961781]; QNG1 (IntAct/BioGRID) [PMID 28514442]; TIGD5 (IntAct/BioGRID) [PMID 28514442]; VPS13A (IntAct/BioGRID) [PMID 28514442, 33961781].
PPIAL4G interacts with VPS13B (BioGRID) [PMID 33961781]; YES1 (BioGRID) [PMID 33961781].